uveal disease
Homo sapiens, DISEASES (Jensen lab), knowledge channel; confidence from 1 to 5

An eye disease affecting the uvea, which are the pigmented layers of the eye consisting of the iris, ciliary body, and choroid.

Identifier: DOID:3480
Synonyms: uveal diseases; uveal disorder
Parent terms: is a eye disease
Child terms with annotated genes: uveitis (4); choroid disease (3); iris disease (9)

Genes annotated directly (3):
- CHM (CHM Rab escort protein): confidence 5, MedlinePlus
- OAT (ornithine aminotransferase): confidence 5, MedlinePlus
- PAX6 (paired box 6): confidence 5, MedlinePlus

Further genes annotated to more specific terms (13):
- WT1 (WT1 transcription factor)
- BEST1 (bestrophin 1)
- HLA-B (major histocompatibility complex, class I, B)
- SAA1 (serum amyloid A1)
- CYP1B1 (cytochrome P450 family 1 subfamily B member 1)
- ITPR1 (inositol 1,4,5-trisphosphate receptor type 1)
- PITX2 (paired like homeodomain 2)
- BDNF (brain derived neurotrophic factor)
- SOX2 (SRY-box transcription factor 2)
- SAA2 (serum amyloid A2)
- NOD2 (nucleotide binding oligomerization domain containing 2)
- FOXC1 (forkhead box C1)
- B3GLCT (beta 3-glucosyltransferase)
